Compound: PD231388
Species: Homo sapiens
Database: Probes & Drugs

Targets (7):
- TGR: biochemical pActivity 4.05
- USP2 (ubiquitin specific peptidase 2): biochemical pActivity 5.5
- AMPC: biochemical pActivity 4.55
- RORC (RAR related orphan receptor C): biochemical pActivity 5.25
- ALDH1A1 (aldehyde dehydrogenase 1 family member A1): biochemical pActivity 4.55
- GAA (alpha glucosidase): biochemical pActivity 4.45
- FFP: biochemical pActivity 4.5
